Organism: Homo sapiens
Source: Harmonizome dataset NURSA Protein Complexes
Set type: protein complex
Association: protein-protein complex associations by identification of protein in complex recovered using IP-MS
Measurement: protein complex by immuno-precipitation followed by mass spectrometry

Genes (243):
DIDO1, KHDRBS1, RPIA, RBMXL1, ELAVL1, RPL15, AIP, ZFC3H1, SMC3, YWHAB, EIF4A1, NEB, RPS27A, USP39, EEF1D, GAPVD1, RPL14, ANLN, MAP2K1, TKT, RXRB, GTF2I, FASN, CTNND1, EEF2,
TUBA3E, PLOD3, DDX21, RBM39, EEF1G, MKI67, SET, GNL3L, CAND1, RFC3, ACTN4, RPL3, POLDIP3, WDR82, DNM2, RBM28, PATL1, PRDM1, HSPA1L, NOLC1, KARS1, DCD, CSE1L, HSPD1, RPL7,
DSP, NIBAN2, HCFC1, TUBA1B, RPS6KB2, EXOSC8, FUBP1, PRDX6, EXOSC9, NONO, FLYWCH2, TOP2A, CEP170, LMNA, SFPQ, IQGAP1, RPL6, HSPA5, HSP90AA1, PSMD2, RPL8, PNO1, DTX3L, NACA, NAT10,
DIAPH3, ARHGEF2, SPTAN1, KPNB1, FLNA, DDX50, SEPTIN2, RBM14, KIFC1, RACGAP1, SEPTIN9, RPL19, H1-3, POLR1C, LDHB, ACTC1, TAGLN2, DLD, PGK1, HSPA6, UBA1, FNBP4, TUBB, INTS1, PARP1,
RCN1, POLR1A, ZNF592, RFC1, PPP2R1A, PCBP1, LDHA, MYH9, GIGYF2, TARDBP, RPL10A, RIC8A, H1-1, ERCC1, GATAD2A, PGAM5, PRDX2, HNRNPD, NUCLEOLIN, FTH1, H1-10, DDX52, ALDOA, NCOR1, ANXA5,
RBM15, MATR3, EXOSC6, RPLP0, XPO1, HSPA1B, IGFBP3, GCN1, HNRNPM, RPS6, ANXA2, TOP2B, U2AF2, HNRNPA2B1, CLASP2, C19orf47, NUMA1, PDS5A, HDAC1, MTA2, NDRG1, EXOSC7, WDR5, CPS1, HSP90AB1,
PCBP2, SMARCA5, HEATR1, EXOSC10, MTREX, HNRNPU, GAPDH, ELOA, CCT7, PTBP1, NPM1, SMARCA4, YWHAE, RBM25, RFC2, KIF23, RIF1, RBMX, ACTB, PPP1CB, NOP56, TBL1Y, RPRD2, CCT4, EIF4A2,
API5, TOP1, NUP153, ZC3HAV1, NELFCD, CCT5, NUP160, HSPB1, POLR1G, MSH6, FBL, DDX17, LAS1L, PDIA3, RFC4, DLAT, PUF60, EIF4A3, BASP1, GPI, PKM, MAGED2, HSPA8, KIF2C, DDX5,
B3GLCT, DDX54, YWHAZ, DHX9, HLTF, EIF2S1, TCOF1, RPL13A, ALYREF, EIF4G1, HNRNPA1, PBRM1, HSP90B1, RIN1, CNOT1, CLASP1, PHGDH, RPS8, PLOD1, ERCC4, P4HB, CNOT7, CPSF6, HNRNPK, CNOT9,
TAF6, UCHL5, KHSRP, SCAF8, ANXA1, HSPA9, NR2C2, OGDHL, YWHAQ, CKAP5, DKC1, RPS4Y1, EXOSC4, NOP2, FEN1, VIM, ARHGAP11A, PRDX1

Gene list: BL2384 (ERCC4)
